Organism: Homo sapiens
Source: Orphanet rare diseases and associated genes

Associated genes (1):
- WNT2B (Wnt family member 2B): disease-causing germline mutation(s), PMID:29909964 PMID:33526876

Disease: Congenital diarrhea-chronic gastrointestinal inflammation-ocular dysgenesis syndrome
Identifier: ORPHA:714487
Parent terms: is a Intractable diarrhea of infancy; is a Rare congenital/chronic/intractable diarrhea with inflammatory bowel disease; is a Genetic intractable diarrhea of infancy
